Compound: PD137338
Species: Homo sapiens
Database: Probes & Drugs

Targets (4):
- FGFR1 (fibroblast growth factor receptor 1): covalent; biochemical pActivity 8.97
- FGFR2 (fibroblast growth factor receptor 2): covalent; biochemical pActivity 8.58
- FGFR3 (fibroblast growth factor receptor 3): covalent; biochemical pActivity 7.89
- FGFR4 (fibroblast growth factor receptor 4): covalent; biochemical pActivity 6.53
